Wolcott-Rallison syndrome
Mus musculus, Rat Genome Database disease ontology annotations

A syndrome that is characterized by permanent neonatal diabetes mellitus with multiple epiphyseal dysplasia, osteoporosis, growth retardation and frequently hepatic and renal dysfunction that has material basis in homozygous mutation in the eukaryotic translation initiation factor 2 alpha kinase 3 (EIF2AK3) gene on chromosome 2p11.2.

Identifier: DOID:0090060
Synonyms: EIF2AK3-related condition; IDDM-MED syndrome; multiple epiphyseal dysplasia with early-onset diabetes mellitus; Wolcott-Rallison dysplasia
Parent terms: is a autosomal recessive disease; is a syndrome; is a osteochondrodysplasia; is a type 1 diabetes mellitus
Evidence codes: IAGP association of genotype and phenotype; ISO sequence orthology

Genes annotated directly (1):
- Eif2ak3 (eukaryotic translation initiation factor 2 alpha kinase 3): IAGP from MouseDO; ISO from CTD; ISO from OMIM; 2 more
